Organism: Homo sapiens
Source: miEAA, GO Annotations indirect mature

microRNAs (64):
hsa-miR-26b-5p, hsa-miR-329-3p, hsa-miR-5011-5p, hsa-miR-302b-5p, hsa-miR-3129-3p, hsa-miR-133a-5p, hsa-miR-29a-5p, hsa-miR-8066, hsa-miR-4289, hsa-miR-4789-3p, hsa-miR-548x-5p, hsa-miR-507, hsa-miR-5583-5p, hsa-miR-96-5p, hsa-miR-1468-3p, hsa-miR-148b-3p, hsa-miR-140-3p, hsa-miR-382-5p, hsa-miR-1295b-5p, hsa-miR-448, hsa-miR-504-5p, hsa-miR-4307, hsa-miR-450b-5p, hsa-miR-4282, hsa-miR-1912-3p,
hsa-miR-16-5p, hsa-miR-3941, hsa-miR-8485, hsa-miR-3680-3p, hsa-miR-603, hsa-miR-19a-3p, hsa-miR-499b-5p, hsa-miR-548g-5p, hsa-miR-22-5p, hsa-miR-15b-3p, hsa-miR-19b-3p, hsa-miR-548e-5p, hsa-miR-3120-5p, hsa-miR-548f-5p, hsa-miR-190a-3p, hsa-miR-153-3p, hsa-miR-4724-5p, hsa-miR-4672, hsa-miR-557, hsa-miR-2116-5p, hsa-miR-548an, hsa-miR-128-3p, hsa-miR-7-5p, hsa-miR-409-3p, hsa-miR-9-5p,
hsa-miR-3124-3p, hsa-miR-548aw, hsa-miR-4499, hsa-miR-33a-3p, hsa-miR-4255, hsa-miR-129-5p, hsa-miR-410-3p, hsa-miR-4304, hsa-miR-362-3p, hsa-miR-6888-3p, hsa-miR-302d-5p, hsa-miR-548aj-5p, hsa-miR-466, hsa-miR-34b-3p

microRNA set: regulation of dopamine uptake involved in synaptic transmission (GO:0051584)
